Organism: Schizosaccharomyces pombe
Source: Gene Ontology annotations
Aspect: biological process
Evidence codes: IMP mutant phenotype

Genes annotated directly (1):
- ags1 (cell wall alpha-1,3-glucan synthase Ags1): involved in, IMP PMID:17472966

Further genes annotated to more specific terms (6):
aah1, aah3, mok11, mok12, mok13, mok14

GO term: alpha-glucan biosynthetic process
The chemical reactions and pathways resulting in the formation of alpha-glucans, compounds composed of glucose residues linked by alpha-D-glucosidic bonds.
Identifier: GO:0030979
Synonyms: alpha-glucan anabolism; alpha-glucan biosynthesis; alpha-glucan formation; alpha-glucan synthesis
Parent terms: is a glucan biosynthetic process; is a alpha-glucan metabolic process
Child terms with annotated genes: (1->3)-alpha-glucan biosynthetic process (7)
